Organism: Homo sapiens
Source: DSigDB
Evidence: ChEMBL activity

Targets (2):
- EHMT2 (euchromatic histone lysine methyltransferase 2): Potency 19952.6 nM
- APEX1 (apurinic/apyrimidinic endodeoxyribonuclease 1): Potency 39810.7 nM

Compound: 6-HYDROXYMELATONIN
